Organism: Danio rerio
Source: FishEnrichr library GO Biological Process GeneRIF Predicted zscore
Set type: genes predicted for the term from their co-expression with genes already linked to it

Genes (89):
prdm5 zeb1b adgra2 hspb7 robo2 bmp10 tpm4a scube3 sdc2 actn2b tnfrsf1a erbb2 fosl2 itga5 vclb serpine1 msna krt8 eng ahr2 mafba dmxl2 plxnb2b cntn1b ltbp3
scn8aa mmp15a rock2a prkar1aa kdrl col12a1b igf2b cdh5 lbx2 tgfb3 col12a1a rhoua pdgfrb cav1 fn1b foxo3b macf1a igfbp6b ddit3 tgfb1a kitlga il4r.1 kdm7aa pgk1 qkia
mical2a myh10 irf3 ctsk quob epas1b ndrg4 rab11a dusp6 hspg2 fzd2 aqp8a.1 piezo1 crim1 il6st fn1a ppp2r3a clu csrp1a myo1cb snap25a heg1 runx1 ccdc80 popdc2
slc7a7 flt1 zbtb4 gna12a chd5 notch1b prdm1a cbfb myo18ab fat1a neurod1 kdr itgb1a sptan1

Set: cellular response to calcium ion (GO:0071277)
